Organism: Homo sapiens
Source: Probes & Drugs

Targets (6):
- TTPA (alpha tocopherol transfer protein): biochemical pActivity 5.62
- LMNA (lamin A/C): biochemical pActivity 6.95
- KMT2A (lysine methyltransferase 2A): biochemical pActivity 4.4
- MAPT (microtubule associated protein tau): biochemical pActivity 5.45
- GSTP1 (glutathione S-transferase pi 1): biochemical pActivity 6.3
- MEN1 (menin 1): biochemical pActivity 4.4

Compound: Vitamin E
